GO term: (2E)-butenoyl-CoA hydratase activity
Species: Canis lupus familiaris
Database: Gene Ontology annotations
Description: Catalysis of the reaction: 3-hydroxybutanoyl-CoA = (2E)-butenoyl-CoA + H2O. (2E)-butenoyl-CoA is also known as crotonoyl-CoA.
Identifier: GO:0120092
Synonyms: crotonyl-CoA hydratase activity
Parent terms: is a 3-hydroxyacyl-CoA dehydratase activity
Aspect: molecular function
Evidence codes: IEA electronic annotation

Genes annotated directly (1):
- CDYL (chromodomain Y like): enables, IEA
